Organism: Homo sapiens
Source: ChEA3 tissue library, skin
Content: genes co-expressed with the factor in samples of this tissue

Co-expressed genes (300):
ARSK, USP29, HMGB3P20, TIPIN, GNB5, MTND3P25, DAP3P2, PSMD10P2, RP4-657E11.10, SOCS5P3, ST7L, INKA2, RPS26P3, MTCO2P22, SLC19A4P, FAM9B, STRADA, RP11-586D5.3, AC098614.1, MRPS31P2, TXK, ZNF90P3, MRPS18C, APOBEC3D, AC009977.1,
FMO9P, AC092933.4, MTCYBP19, ATAD3C, MTND4P6, AC024060.1, AC013470.8, RPL29P33, TPST2, BNIP3P28, RP11-420J11.1, SLC25A15, G6PC2, PRELID3A, RP11-849F2.10, SULT2A1, RP4-604A21.1, NRM, FCRL2, RP4-612B15.2, IGHVII-23-1, MTCO1P6, MT2P1, KCNG4, Z97634.3,
AMD1P2, TFR2, AMD1P4, AC010886.2, AC013262.1, SMUG1, CTC-281F24.3, RP11-333E13.4, CH17-125A10.1, EEF1A1P31, AC008171.1, RP13-130D24.1, RPS7P4, RP5-1063M23.3, OR1AB1P, MTND1P10, RPL21P135, GPR26, EMC3-AS1, RP9P, NEUROD2, RPS26P56, RP11-74B21.1, ZNF283, RPL12P41,
SEPTIN14P8, RPS24P18, AC079248.1, AC006509.7, RPL26L1, IARS2P1, TLL2, TMC1, RP11-820K3.3, IFITM9P, FAM177A1, RP3-499B10.3, RP11-346I3.2, LRMDA, SLC36A2, IGHVII-28-2, SEPTIN12, MED10, TBXA2R, RPS8P3, INGX, PRR34, TTC16, AL355480.3, BEND2,
PPM1D, MYT1L, EMC7, DNAJC5B, HMGN2P46, IPO4, WDR31, CASP16P, TPTE2P2, AL645728.1, RP11-529J17.3, AC093826.1, AC111200.2, BNIP3P27, CTB-167G5.6, QRSL1, PHF11, FBXW12, AC004953.1, RAB11FIP2, PWP1, NLRP12, AC069542.1, CARM1LP, GRK4,
CABP4, CDH17, AC073065.3, SH2D6, TMEM266, TMEM105, CCDC198, KCTD19, AC019109.1, CEP76, RP11-454L9.2, RP11-231P20.2, RP11-364B6.2, HSP90AB4P, XKR5, P2RX3, AC022210.2, SHC1P2, HAMP, SLC25A32, PA2G4P2, SIGLEC11, RP11-531F16.3, PACRG, RP11-99A14.1,
MTCO1P15, SLC60A1, RAB13, AC016712.1, ANKRD30BP2, MYCBPAP, RP11-58E21.1, MED15P9, CTD-2521M24.4, FBXW10, FBXO24, RP11-229P13.2, RP11-846F4.6, CEACAM22P, AC108039.1, CLEC3A, ERMN, ARHGAP11A, CELP, GOLGA8R, RP11-74M13.4, ARGFXP1, PINLYP, ITGA2B, ABCA17P,
KCNT1, RP1L1, RAD52, FUT9, ZCWPW2, KLRK1, KCP, DNAJC8, LIPT1, AL360294.1, FAM229B, ABHD1, DRAXIN, AC156455.2, LRRC37A9P, MTATP8P1, ELOCP33, RP11-1110J8.1, RP11-476B13.2, FRMPD3, ZNF277, ANXA13, DHODH, PLEKHD1, NOS2P3,
ZNF713, CYP1A2, SCIMP, CHRNA7, CATSPERG, ZNF674, B3GNT6, RPS26P13, PDE6B, TNFRSF17, ADAMTS14, CREG2, KLF17, RGR, RINL, RP11-296O14.2, RHBG, CDHR4, RP11-196I18.3, AC005086.2, RP11-161H23.10, PPP5D1P, ZNF835, CLLU1, LRRD1,
MTND4LP30, MRPS17P1, PSPN, C16orf95, ZNF208, ZNF665, MATK, HNRNPA1P3, DYDC1, SNX29P2, AL691477.1, AK7, MSANTD1, LRRC10, SMIM31, MPND, MEFV, SLC13A5, RASGRP3, UNC13C, ZNF396, RASL10B, EHD3, SLC26A8, MTATP6P2,
PDZD7, KB-1042C11.1, FAM231D, GTF2IRD2P1, CIROZ, CATSPERB, MSH5, SLC11A1, EFCAB5, AC110926.4, PCBD2, CTC-539A10.7, RP11-345J13.1, ARHGAP42P4, RPL29P25, WDR97, MIOX, AGMAT, MROH7-TTC4, FUT2BP, MKRN9P, GFI1B, GTF2H2B, VMAC, RP11-791G16.2,
CHRNB4, CTC-543D15.1, CATIP, ZNF620, CAPRIN2, MTND4P35, SCOCP1, KRTAP9-6, FRRS1L, PIAS3, VPS45, HYPK, AC007347.1, OR7E13P, ATP5F1EP2, CH17-184J24.1, TERB2, SPIB, SMIM30, SLC22A10, PRAM1, BORCS7, HMGB1P39, VAV1, GOLGA8M

Transcription factor: DMRT1 (doublesex and mab-3 related transcription factor 1)
